# HSNL(WBbt:0004758)

Organism: Caenorhabditis elegans
Source: WormEnrichr library Anatomic Associations WormBase 2018
Set type: genes associated with an anatomical structure

Genes (112):
kcc-2, syg-1, unc-77, lin-2, sdn-1, cca-1, kin-20, cdh-3, ari-1.1, ags-3, nlp-3, unc-17, goa-1, unc-86, egl-21, tbb-4, mab-23, ins-18, sel-10, aho-3, igcm-1, lin-14, lgc-55, rsbp-1, ida-1,
ceh-13, inx-3, egl-43, ulp-4, lgc-58, lin-4, dsh-1, mec-6, unc-73, ret-1, acr-14, elpc-3, ceh-20, madd-2, elpc-1, ebax-1, mau-2, unc-14, lgc-53, gbas-1, aak-2, nra-4, lin-39, unc-76, flp-19,
rig-6, pxf-1, bas-1, egl-5, abts-1, ten-1, sem-4, unc-51, nlp-1, fmi-1, vang-1, ptps-1, gsa-1, fntb-1, egl-47, dhc-3, unc-2, nck-1, top-1, eor-2, unc-69, nlg-1, rep-1, unc-103, mom-2,
mpz-1, plr-1, eel-1, gei-8, egl-46, rsy-1, ife-4, cam-1, arr-1, unc-53, amx-2, kal-1, egl-44, inx-7, mig-2, puf-9, clh-3, egl-1, mig-10, tba-6, arrd-17, hlh-14, gar-2, nhr-62, egl-6,
grk-2, nid-1, cat-1, eat-16, baz-2, hlh-3, unc-9, nlp-15, irk-1, prkl-1, nhx-5, tph-1
